# hexokinase activity

Organism: Macaca mulatta
Source: Gene Ontology annotations
Aspect: molecular function
Evidence codes: IEA electronic annotation

Catalysis of the reaction: ATP + D-hexose = ADP + D-hexose 6-phosphate.

Genes annotated directly: enables, IEA (5):
HKDC1, HK2, HK1, GCK, HK3

Identifier: GO:0004396
Parent terms: is a phosphotransferase activity, alcohol group as acceptor; is a carbohydrate kinase activity
Child terms with annotated genes: glucokinase activity (5); fructokinase activity (5); mannokinase activity (3)
